Disease: Schnyder corneal dystrophy
Species: Rattus norvegicus
Database: Rat Genome Database disease ontology annotations
Description: A stromal dystrophy that is characterized by abnormal deposition of cholesterol and phospholipids in the cornea and that has material basis in heterozygous mutation in the UBAID1 gene on chromosome 1p36.
Identifier: DOID:0060456
Synonyms: corneal dystrophy crystalline of Schnyder; crystalline stromal dystrophy; hereditary crystalline stromal dystrophy of Schnyder; SCCD; Schnyder crystalline corneal dystrophy
Parent terms: is a autosomal dominant disease; is a stromal dystrophy
Evidence codes: ISO sequence orthology; ISS sequence or structural similarity

Genes annotated directly (1):
- Ubiad1 (UbiA prenyltransferase domain containing 1): ISO from CTD; ISO from OMIM; ISO from ClinVar PMID:17668063; 1 more
